Organism: Schizosaccharomyces pombe
Source: Gene Ontology annotations
Aspect: molecular function
Evidence codes: IBA biological aspect of ancestor; ISO sequence orthology; NAS non-traceable author statement; TAS traceable author statement

Genes annotated directly (10):
- bcs1 (iron-sulfur protein assembly ATPase): enables, NAS (has input rip1)
- rrb1 (WD repeat-containing protein Rrb1): enables, ISO (has input rpl301; part of cytosolic large ribosomal subunit assembly) PMID:35357307; ISO (has input rpl302; part of cytosolic large ribosomal subunit assembly) PMID:35357307
- SPOM_SPCC63.06 (WD repeat-containing protein): enables, ISO (has input rpl101; part of ribosomal large subunit assembly) PMID:41909949
- fap7 (nucleoside-triphosphatase): enables, ISO (has input rps1401; part of ribosome biogenesis) PMID:24823650; ISO (has input rps1402; part of ribosome biogenesis) PMID:24823650
- cox20 (respiratory chain complex IV assembly protein Cox20): enables, ISO (has input cox2) PMID:24403053
- dhm1 (ankyrin repeat-containing protein): enables, ISO (has input rpl101; part of ribosomal large subunit assembly) PMID:41909949
- get4 (protein Get4): enables, IBA
- acl4 (protein acl4): enables, ISO (has input rpl401; part of cytosolic large ribosomal subunit assembly) PMID:35357307; ISO (has input rpl402; part of cytosolic large ribosomal subunit assembly) PMID:35357307
- get3 (GET complex ATPase subunit Get3): enables, TAS (part of tail-anchored membrane protein insertion into ER membrane) PMID:17382883
- cmc2 (cytochrome c oxidase biogenesis protein cmc2): enables, ISO (has input cox1)

Further genes annotated to more specific terms (57):
rtt106, atp23, atp12, tim9, spt16, ani1, sam50, scm3, ssc1, tim8, prw1, fft3, hsp16, hip1, get1, emc3, spt2, oxa102, mis16, emc7, pcf2, oxa101, asf1, yta4, gar2,
hip4, abo1, pcf1, tim23, mcm2, get2, emc6, abo2, mim2, emc1, oca3, nap2, slm9, mrc1, spt6, mim1, pob3, ccp1, pcf3, cox18, tim10, hrp1, atp10, hip3, sim3,
cta4, swc2, nap1, swr1, pmp20, chz1, tim13

GO term: protein carrier activity
Directly binding to a protein and delivering it either to an acceptor molecule or to a specific location.
Identifier: GO:0140597
Synonyms: protein carrier chaperone
Parent terms: is a molecular carrier activity
Child terms with annotated genes: membrane insertase activity (14); unfolded protein holdase activity (9); protein translocation chaperone activity (1); membrane protein dislocase activity (2); histone chaperone activity (31)
